# immunodeficiency 42

Organism: Rattus norvegicus
Source: Rat Genome Database disease ontology annotations
Evidence codes: ISO sequence orthology

A primary immunodeficiency disease characterized by onset in infancy of increased susceptibility to mycobacterial and candidal infections that has material basis in homozygous or compound heterozygous mutation in the RORC gene on chromosome 1q21.3.

Genes annotated directly (1):
- Rorc (RAR-related orphan receptor C): ISO from OMIM; ISO from ClinVar PMID:16199547

Identifier: DOID:0111940
Synonyms: autosomal recessive mendelian susceptibility to mycobacterial diseases due to complete RORgamma receptor deficiency; autosomal recessive MSMD due to complete RORgamma receptor defiency; autosomal recessive primary immunodeficiency due to RORC mutation; IMD42
Parent terms: is a autosomal recessive disease; is a primary immunodeficiency disease
